Organism: Homo sapiens
Source: MSigDB 2026.2.Hs, Human Phenotype Ontology

Members (490):
ABCC9, ACADM, ACADVL, ACAN, ACER3, ADGRG1, ADGRL1, ADK, AFF2, AGGF1, AHDC1, AKT1, AKT3, ALDH1A2, ALDH3A2, ALG13, ALKBH8, AMER1, ANK3, ANKH, ANKRD17, ANTXR2, AP1S2, APC, APC2,
AQP4, ARL6, ARSB, ASH1L, ASPA, ASXL2, AXIN1, B3GALNT2, B3GLCT, B4GALT1, B4GALT7, B4GAT1, BBS1, BGN, BICD2, BICRA, BIN1, BLTP1, BMP2, BMPR1A, BRAF, BRWD3, CACNA1E, CAMK2A, CAMK2G,
CAMTA1, CC2D2A, CCDC22, CCDC28B, CCND2, CCNK, CDC42BPB, CDCA7, CDH2, CDKN1C, CDON, CEP120, CHD1, CHD3, CHD4, CHD8, CHRNA7, CILK1, CLCN3, CLCN4, CLCN7, CNTNAP2, COL2A1, COL4A1, CRADD,
CRELD1, CRIPTO, CRPPA, CSF1R, CSGALNACT1, CTNNA2, CTNNB1, CUL4B, CUL7, CWC27, D2HGDH, DAG1, DEAF1, DEPDC5, DHCR24, DHRS3, DICER1, DIS3L2, DISP1, DLK1, DLL1, DLL3, DMPK, DNM2, DNMT3A,
DNMT3B, DOCK3, DOCK6, DPH1, DPH2, DPYD, DPYS, DPYSL5, DST, DVL1, DVL3, DYNC2H1, DYNC2I1, DYNC2I2, EDN1, EED, EIF2B1, EIF4A2, EML1, ERF, ERMARD, ETFA, ETFB, ETFDH, EXT2,
EZH2, FAM111A, FAM149B1, FAM177A1, FAR1, FBN1, FBXO11, FBXW7, FEM1B, FGD1, FGF8, FGFR1, FGFR2, FGFR3, FH, FIBP, FIG4, FKRP, FKTN, FLI1, FLNA, FMR1, FOCAD, FOXH1, FOXP1,
FOXP2, FZD2, GABBR2, GAD1, GALC, GAN, GAS1, GCDH, GFAP, GJA1, GLI2, GLI3, GNAI3, GNAQ, GNB1, GNB2, GNE, GNS, GPC3, GPC4, GPRC5B, GRB10, GRIA3, GUSB, H1-4,
H19, H3-3A, H3-3B, HDAC4, HDAC6, HECTD4, HECW2, HELLS, HEPACAM, HERC1, HES7, HEXB, HMGA2, HOXD13, HRAS, HSD17B4, HUWE1, IDH1, IDS, IDUA, IFT43, IFT74, IFT80, IFT81, IGBP1,
IGF2, IHH, IL6ST, INPP5E, INPPL1, ITCH, JARID2, JKAMP, KCNC2, KCNH1, KCNJ1, KCNJ8, KDM1A, KDM2B, KDM5C, KDM6B, KICS2, KIF7, KLLN, KMT2E, KMT5B, KPTN, KRAS, L1CAM, L2HGDH,
LAMA5, LAMB1, LARGE1, LBR, LFNG, LMNA, LRP2, LRP4, LRP5, LRRC7, LZTR1, MAB21L2, MACROH2A1, MAN1B1, MAN2B1, MAN2C1, MAP2K1, MAP2K2, MARK2, MAX, MECP2, MED12, MEG3, MEGF8, MESP2,
MGAT2, MITF, MLC1, MOCS1, MOCS2, MPDZ, MRAS, MSL2, MSX2, MTM1, MTMR14, MTOR, MYF6, MYH8, MYMK, MYT1L, NAA60, NALCN, NDUFAF3, NDUFS4, NDUFV1, NEU1, NF1, NFIA, NFIB,
NFIX, NKX2-5, NKX3-2, NLRP3, NODAL, NONO, NOTCH2, NOTCH3, NRAS, NSD1, NXN, OBSL1, ODC1, OFD1, OPHN1, OPLAH, OSTM1, OTUD5, PAK1, PCGF2, PDGFRB, PDSS1, PEX1, PEX10, PEX11B,
PEX12, PEX13, PEX14, PEX16, PEX19, PEX2, PEX26, PEX3, PEX5, PEX6, PGAP2, PGAP3, PHF21A, PHF6, PIBF1, PIGA, PIGL, PIGN, PIGO, PIGT, PIGV, PIGW, PIGY, PIK3CA, PIK3R2,
PITX1, PKDCC, PLAG1, PLCB4, PLCH1, PLEC, PLG, POC1A, POLE, POLR1A, POLR3A, POMGNT1, POMGNT2, POMK, POMT1, POMT2, POP1, POR, POU4F1, PPFIA3, PPP1CB, PPP1R12A, PPP2CA, PPP2R5C, PPP2R5D,
PSAP, PTCH1, PTCH2, PTDSS1, PTEN, PTH1R, PTHLH, PTPN11, RAB23, RAB34, RAB39B, RAC1, RAF1, RERE, RFX7, RIN2, RIPPLY2, RIT1, RNF125, RNF135, RNU5B-1, ROBO3, ROR2, RPGRIP1L, RRAGC,
RTL1, RUNX2, RXYLT1, RYR1, SATB2, SEC23A, SEC23B, SEC24D, SERPINH1, SETD1A, SETD2, SH2B1, SHANK3, SHH, SHOC2, SHPK, SIM1, SIX2, SIX3, SLC12A2, SLC16A2, SLC25A1, SLC26A2, SLC29A3, SLC2A1,
SLC2A10, SLC35D1, SLC39A14, SMAD4, SMARCB1, SMC1A, SMO, SMPD1, SNX10, SNX14, SON, SOS1, SOST, SOX9, SP7, SPIN4, SPINT2, SPOUT1, SPRED1, SPTBN1, SPTSSA, SRCAP, SRPK3, SRRM2, STAG2,
STIL, STRADA, STT3A, STX4, SUFU, SUMF1, SUZ12, SYN1, TAOK1, TBC1D32, TBC1D7, TBCK, TBL1X, TBX15, TBX6, TCF20, TCIRG1, TCP1, TET3, TFE3, TGIF1, THOC2, THRA, TMCO1, TMEM216,
TMEM53, TMEM67, TMEM94, TNFRSF11A, TNFRSF11B, TNFSF11, TNRC6B, TONSL, TRAF7, TRIM37, TRIO, TRIP11, TUBA1A, TUBB2B, TUBB3, UBE2A, UBE3A, UBR5, UHRF1, UPF3B, USP7, USP9X, VPS35L, WASHC5, WDR35,
WNT5A, XYLT1, YME1L1, ZBTB20, ZBTB24, ZBTB42, ZBTB7A, ZDHHC9, ZFX, ZIC1, ZIC2, ZIC4, ZMPSTE24, ZNF469, ZSWIM6

Gene list: HP_INCREASED_HEAD_CIRCUMFERENCE
Increased head circumference. An abnormally increased head circumference in a growing child. Head circumference is measured with a nonelastic tape and comprises the distance from above the eyebrows and ears and around the back of the head. The measured HC is then plotted on an appropriate growth chart. []
Exact source: HP:0040194
